# Adiadochokinesis

Organism: Homo sapiens
Source: DisGeNET, curated associations
Class: Sign or Symptom

Associated genes (4):
- RFC1 (replication factor C subunit 1): score 0.30; CTD; 1 papers
- RPL27A (ribosomal protein L27a): score 0.30; CTD; 1 papers
- SCN8A (sodium voltage-gated channel alpha subunit 8): score 0.30; CTD; 1 papers
- SNX14 (sorting nexin 14): score 0.30; CTD; 1 papers

UMLS: C0234357
